# CXorf67

Organism: Homo sapiens
Source: miEAA, miRTarBase mature

microRNAs (4):
hsa-miR-3136-3p, hsa-miR-4753-5p, hsa-miR-6768-3p, hsa-miR-7155-3p
